Organism: Homo sapiens
Source: Probes & Drugs

Targets (7):
- CYP1A2 (cytochrome P450 family 1 subfamily A member 2): biochemical pActivity 5.0
- GAA (alpha glucosidase): biochemical pActivity 5.0
- CYP3A4 (cytochrome P450 family 3 subfamily A member 4): biochemical pActivity 5.4
- CYP2C19 (cytochrome P450 family 2 subfamily C member 19): biochemical pActivity 4.55
- CYP2D6 (cytochrome P450 family 2 subfamily D member 6 (gene/pseudogene)): biochemical pActivity 4.65
- TGR: biochemical pActivity 4.05
- ALDH1A1 (aldehyde dehydrogenase 1 family member A1): biochemical pActivity 4.55

Compound: PD228374
